Organism: Gallus gallus
Source: Gene Ontology annotations
Aspect: biological process
Evidence codes: IEA electronic annotation; ISS sequence or structural similarity

Genes annotated directly (1):
- POLD3 (DNA polymerase delta 3, accessory subunit): involved in, ISS

Genes annotated directly: involved in, IEA (96):
A0A8V0YJC3, A0A3Q3A7P9, TERT, POLL, A0A8V0XYS6, A0A8V0XIV5, A0A8V0XT59, LIG1, POLG, A0A8V0YA88, A0A8V0YEQ8, A0A8V0X4S9, A0A8V0Y114, A0A8V1A2Z1, A0A8V0ZRF6, A0A8V0X4T8, LOC121108214, A0A8V0XUS9, A0A8V0YET1, A0A8V0Y9F3, A0A8V0YIQ4, LOC107052718, A0A8V0YRP7, A0A8V0Y9Z3, A0A8V0ZIJ1,
DNTT, A0A8V0XJ57, A0A8V0XIR6, A0A8V0Y058, A0A8V0YKF4, A0A8V0ZSY6, A0A8V0YEU7, A0A8V0XZB9, A0A8V0Z880, A0A8V0XQW6, A0A8V0YFZ5, A0A8V0XZ87, A0A8V0YFA1, A0A3Q2UC66, LOC121110417, LIG3, A0A8V0XXE2, A0A8V0YQY6, A0A8V0YDQ5, POLG2, A0A8V0YKI3, A0A8V0YG44, A0A8V1A6P0, A0A8V0ZAU2, A0A8V0YA78,
A0A8V0Z7W3, A0A8V0YNX5, A0A8V0Y8J2, A0A8V0XSX5, POLB, A0A8V0YEY6, A0A8V0XJ92, A0A8V0XX97, A0A8V0ZV91, A0A8V0YLW0, A0A8V0ZRZ0, A0A8V0Y1X7, A0A8V0YQW0, A0A8V0YME6, A0A8V0X1Q9, A0A3Q2UPW6, A0A3Q2UIC2, A0A8V0Y2K9, A0A8V0XLS0, A0A8V0Y0T7, A0A8V0YMG2, A0A8V0YNK3, A0A8V0XHQ0, A0A8V0XU25, A0A8V0XNF0,
A0A8V0XYS0, A0A8V0ZUX4, LIG4, A0A8V0YBF1, A0A8V0X5M5, A0A8V0YI70, A0A8V0ZH10, A0A8V0XW86, A0A8V0YEU5, A0A8V0ZN40, A0A8V0Y990, A0A8V1A1B0, POLK, A0A8V0YLT9, A0A8V0XTV7, A0A8V0X6B7, A0A8V0Y3V3, POLD1, A0A8V0X5X9, REV3L, RPP40

Further genes annotated to more specific terms (57):
SYCP1 A0A8V0Y8C3 SPRTN A0A8V0XZV9 SIRT1 A0A8V0X0A7 XRCC5 WRNIP1 ACD A0A8V0YL38 MAD2L2 POLD4 HMBOX1 WRN REV1 POT1 LOC112530482 DTL A0A8V0XM72 RPA1 A0A8V0YIX1 A0A8V0XWV7 POLE2 SPATA22 POLN
A0A8V0X645 A0A8V1AAV0 POLE DKC1 A0A8V0XUQ8 POLQ LOC770705 A0A8V0ZP17 PCNA PPP1R36 A0A8V0XT67 A0A8V0XDV3 POLH PTGES3 LOC121107320 TK1 A0A8V0WZG5 TERF1 RAD50 LOC121109412 A0A8V0YTQ0 A0A8V0XVL7 A0A8V0XFW7 POLA1 A0A8V0X712
PCLAF A0A8V0XSC3 A0A8V0Y419 A0A8V0X6E3 PRIMPOL A0A8V0X900 TERF2

GO term: DNA biosynthetic process
The biosynthetic process resulting in the formation of DNA.
Identifier: GO:0071897
Synonyms: DNA anabolism; DNA biosynthesis; DNA formation; DNA synthesis
Parent terms: is a DNA metabolic process; is a nucleic acid biosynthetic process
Child terms with annotated genes: DNA synthesis involved in DNA repair (11); RNA-templated DNA biosynthetic process (122); DNA synthesis involved in DNA replication (16)
